Delta-Notch Signaling Pathway
Mus musculus, miEAA, miRPathDB WikiPathways mature

microRNAs (11):
- mmu-miR-106a-5p
- mmu-miR-129b-5p
- mmu-miR-133a-5p
- mmu-miR-138-5p
- mmu-miR-146b-5p
- mmu-miR-16-5p
- mmu-miR-20a-5p
- mmu-miR-23b-3p
- mmu-miR-23b-5p
- mmu-miR-27b-3p
- mmu-miR-34a-3p
